rhombomere 5 structural organization
Bos taurus, Gene Ontology annotations

The process that contributes to creating the structural organization of rhombomere 5. This process pertains to the physical shaping of a rudimentary structure. Rhombomeres are transverse segments of the developing rhombencephalon. Rhombomeres are lineage restricted, express different genes from one another, and adopt different developmental fates. Rhombomeres are numbered in an anterior to posterior order.

Identifier: GO:0021665
Synonyms: rhombomere 5 structural organisation
Parent terms: is a rhombomere structural organization; part of rhombomere 5 morphogenesis
Aspect: biological process
Evidence codes: IEA electronic annotation

Genes annotated directly (1):
- EGR2 (early growth response 2): involved in, IEA
